# superficial stratum of r7Lim

Organism: Mus musculus (genes given as human orthologs)
Source: Harmonizome dataset Allen Brain Atlas Adult Mouse Brain Tissue Gene Expression Profiles
Set type: tissue
Association: gene-tissue associations by differential expression of gene across tissues
Measurement: gene expression by in situ hybridization

High expression (987):
NARF, COPS5, UCP1, CAVIN1, UTP6, DNAJC25, MVK, PRDM4, APOA4, ATP4B, DCN, TRIM33, ATP6V1F, CMTM2, ARL14EPL, TSACC, TMED1, HEBP2, NCCRP1, TACR2, DCUN1D4, ENGASE, EDN3, GMPR, HTR3A,
IL18BP, CHMP1A, DCAF15, BBS7, NIPAL1, PLEKHA3, CHMP3, ASTE1, GNE, ALMS1, TRIM72, AEN, LSM3, CDC34, NAALADL1, CPNE1, CABP2, PKN1, PFN2, EIF5B, SLAIN1, ADAM9, G6PC2, NOD1, TAGLN2,
SYNCRIP, COL14A1, RHOJ, TMEM231, TM2D1, RTN3, EIF4B, CD151, ZNRF2, QTRT2, MAP3K11, SMAD6, USP48, EHMT2, BABAM2, MRPS21, TRIM6-TRIM34, SAMM50, MRPL20, RNF181, ZNF511, CDKL4, STBD1, TMEM242, BCAM,
SLC9D1, WDFY4, NSUN5, ASIC5, SIT1, TMPRSS5, STK32B, DUSP28, VAC14, WDR5B, RFK, ZNF559-ZNF177, HSPBAP1, BFAR, CAST, KLHL12, LRSAM1, KIFC1, MARVELD2, MFSD8, URB2, CSNK2B, FARSA, HAL, PCYOX1L,
ZNF444, TYW2, SOWAHD, FLNC, GHRH, LYSMD1, AGPS, MRPL10, RAB22A, ZNF804B, METTL14, WDFY3, SLC15A5, SPTY2D1, C16orf54, SLBP, NOXRED1, ARB2A, MPLKIP, MIEN1, ZCCHC2, DRC3, FFAR4, ZFP37, RBMS1,
MRPL12, KRT28, COQ10B, SLC9A7, RAB2B, KRT13, TRMT10A, ADAMTS17, MOB3C, ACO2, CNN1, IHH, PFDN2, OR13G1, KCNQ2, PAIP2B, TANGO2, CXCL10, TAS2R1, DCTD, CEACAM19, ALKBH4, UBR1, LIPE, PIK3CG,
ZFP1, LAMB3, TAPT1, ITGAX, HIKESHI, LGALS3, PRELID3B, SPATA9, GJA3, PTGES3, STPG3, SLC39A4, LRRIQ3, PARP3, PIP4P2, ZNF519, SGCA, ARMH3, NIM1K, CDX2, FAM199X, GPX2, SMO, DHX34, LOC390937,
WWC2, AANAT, CDK2AP1, HPD, KHK, UFSP2, SMAD1, MARF1, FDXR, HOXC10, RRP12, COPS3, TBC1D16, MRPS22, POPDC3, LSM4, CHCT1, EPC2, SAMD3, MFAP1, CAPRIN1, GPR137, BICDL1, PHF6, WDR76,
RPP30, SGCB, EDA2R, SLC11A2, ITSN2, CCDC102A, TIRAP, STK35, PRSS37, SVIP, PPP2R2B, GALNT12, TAS2R60, SCAPER, BLMH, MSH2, VSX1, LATS1, HSD17B7, CBLIF, KARS1, NME2, SLC7A2, CPLX1, SDF2,
KLRG2, RTKN2, PRAM1, POM121L2, SGCD, PILRB, CDCP2, CUL4A, INTS1, AHNAK2, ACR, PSTPIP2, MAPRE1, MARCHF2, P2RX3, HMGXB3, TNNI1, POC5, EIF6, TRIM35, ASB6, CISD2, GLRA4, TERB2, RPL35A,
ADAMTS3, REEP4, ATIC, THBS1, DHRS3, FAM169A, PEX14, MAFG, LAT2, VTA1, GHSR, PTER, KASH5, UBE2L6, RPAP1, MMP13, ITGB4, FUT2, TBC1D2, TRMT1L, TIGD4, HLA-A, SPMIP9, IL7, MRPL39,
SSR2, TAOK3, CDC5L, DMAP1, VEPH1, AKR1C3, ALKBH6, ITPR3, CIDEC, FASTK, HECTD1, REN, VWA2, MAGEA11, RFC1, GSTZ1, SYK, DOK4, CEP170B, MME, ACSM5, PARD6A, SIAH3, SUDS3, METTL24,
BAG2, TWNK, SERTAD2, GSDMD, RADX, RAB32, MYO1A, RPS18, SCEL, MRC1, MTF1, ALKBH5, CYP51A1, RIOK3, MALL, SQSTM1, GLB1L, ZBTB1, MSH5, ARHGEF11, BCL7B, ISG15, PGAP4, FGF21, KLHL24,
FPGS, CNKSR1, MRPS35, OAZ2, SLC7A6, UBE2V1, BFSP1, KRT25, CXCL16, RGS19, PBRM1, LRBA, ZNF48, PNKP, NAA15, TRAPPC2L, ALS2CL, ITPRIPL1, GFOD2, SLC27A4, SMG9, HEMK2, F13B, PAM16, NKRF,
SHISAL2B, SNX8, HPN, PKP1, KGD4, TOB2, SENP8, AGFG2, GBGT1, ZNF274, CBR1, ELOVL2, H1-3, BCKDK, NINJ1, TSEN54, SEPTIN14, SLC38A12, RUNDC1, LRP3, TK1, FBXO5, CYB5R1, MCC, IDUA,
GALR2, ZNF2, AXIN1, ANXA4, MYLK4, C1QTNF12, DHDDS, SLC44A3, SYT3, B9D1, LIMK2, RBCK1, GPR157, CTCF, PIGK, NAA10, ZDHHC6, ARID5B, BHMT2, NFE2L2, OLFML2B, SKA1, TREX2, LETMD1, HAPLN1,
CALCB, BCAS3, RNASEH2A, SLC5A7, STC1, ADAM7, FZD8, GNG3, CYP2R1, ANKS1A, STX2, UBQLN1, PTGR1, TXN, PPM1K, COX10, CASP14, ANAPC2, LRCH4, RPS6KA6, ZNF790, MEN1, ANKFN1, JAKMIP2, HARS1,
PACRG, SIGMAR1, TMEM80, TOPBP1, LIPI, DNMT3A, ERBB2, SKP1, VSIG10L, CCL1, NOP9, ALG2, CYP4A11, MARS2, DNAAF5, FMO3, CAMKMT, CNNM2, NRF1, RUFY1, LRRC14, ARL6IP6, SMPX, SELENOO, CCDC126,
SIAH1, MICALL2, ACOT9, ZNF322, CAMSAP3, BPIFB6, G3BP2, CEP295, SYNRG, SURF2, ANKRD11, NXPH4, ISG20, UGP2, ARHGEF18, FMR1, PAPPA, PAFAH1B1, PARP16, CDKN2D, RGL2, AGAP1, STX6, ALLC, WTAP,
PDILT, TTK, MBNL3, GOLT1B, POU2AF2, RO60, MAGOHB, C10orf88, INO80D, MVB12B, TP53BP2, PPARGC1B, UTS2B, SPATA31F1, MOGS, GEM, ACBD3, TINF2, SLC9A8, UCKL1, C1orf56, SMIM19, CCDC32, GPSM1, HOXD9,
GMNN, CHMP1B, TIGD3, C1QTNF5, FBXW8, GZMH, UTF1, ASGR1, PSMD6, DLAT, OSGEPL1, INKA1, COL6A6, UGGT1, CLHC1, CLTA, DDX51, SIRT5, ANKRD49, HSPB2, CD2BP2, TYW5, KCNS3, IL2RA, B4GALT5,
MRPL45, BCAP31, GCLC, TYMS, NHP2, NDUFB4, SYTL5, S100A10, LSM1, KATNIP, OAS1, STC2, ATP23, GMFB, SYT4, CMC2, SYT15, GAS1, HSPB1, CLCN6, MAGEA10, TMEM79, FAM89B, PAK2, MIMS1,
SIAE, NUBP1, IL17A, GPATCH11, MSN, ACRBP, SNX20, EIF3D, FUT1, TCF7L1, FAM120B, SLC7A5, SPINT4, CRYGB, WNT2B, ZBTB41, ZSCAN22, KHDC4, TMTC1, RAB13, THOP1, BID, C11orf97, PRRG1, PRELID3A,
RPRD2, CFAP52, BTNL9, MGAT4A, CCDC85B, TMEM184B, ASXL1, NT5C1B, EXD1, GTF3C5, SMIM20, CFL2, TMEM43, MYC, ZNHIT1, HOXC11, DUS1L, BNIP3, DLX1, MRGPRD, COQ3, INSRR, NIT1, CDA, RNF168,
CTDNEP1, RAD17, ACLY, CDYL2, DUSP7, TM9SF2, CISD1, ELOA, LHX2, NSD1, FAM90A1, CFAP221, MYO1G, MS4A6A, OR4C3, NR2C2AP, ARHGAP22, HOMER3, LSS, TGIF2LX, P2RY2, THADA, H2AZ1, SCN9A, PTGFR,
STAT3, TGIF2, PMS1, CCDC186, ARHGAP23, PHKG2, PRR5L, ZMYM2, SPTLC1, ABCA7, EVI2A, COMMD9, SCAND1, MSANTD3, RALA, CAPN7, MSH4, DNAJC21, ATR, CORO1C, PGLYRP2, SYCP1, TFB1M, ATP9B, PIGX,
PNKD, DDX28, SCAMP3, RARS1, PLAAT3, CBFB, MPPE1, TIMM17A, MC4R, SLC13A2, GFUS, NUTF2, GOLGA4, PIGO, LARP4B, NAGK, CAMSAP1, TMUB1, POLM, ITSN1, KCNJ1, FKBP11, WDR1, TMEM140, CYP4F8,
PDGFA, LMO2, PILRA, MTRES1, CCDC83, FDXACB1, SART3, SLC19A2, RIT2, LOC100130301, KCTD9, BANK1, CDV3, ADGRG7, PRRX2, RABEPK, TMEM42, PCYOX1, PFDN1, RPP21, FAM171A2, SPAG4, TMEM50B, COPRS, GLS,
RPL28, GPR143, CMTM4, UPK3BL1, B3GNT8, NUP98, BCL9L, LRP5, PAX8, MRPS6, MOAP1, BABAM1, PLAAT5, LYZL6, NCOA7, TPRA1, ATP6V1G3, GET3, TM7SF2, FARSB, RCSD1, RAB20, THNSL2, ZNF287, RADIL,
CTRC, STIP1, CCDC120, NDUFA12, PNPLA2, MFSD6, KLC2, ZNF618, TSPO, NUDT15, NYAP1, DNAJA1, SIGLECL1, MINAR1, IGSF6, DNAJC15, GSDME, RALBP1, SMIM1, THOC3, LRRC75B, RPS20, LENG1, PEX6, KDELR2,
SERINC4, SKAP1, CYP2U1, PRDM15, TAF1B, ANGPTL2, PAXBP1, ZNF276, MED31, SNRPB2, ATP5MF, ZNF382, HAPSTR1, VPS4A, TBC1D2B, MRPS5, BDKRB2, ANXA2, TCP11L1, YOD1, CHCHD10, ZDHHC9, ABCB8, EXOG, CD300LF,
LRRC30, GNAZ, NEUROG3, TEX26, LPIN1, FUT9, YJU2B, GABPB1, SI, MAPK6, MGST2, SELENOI, ST3GAL3, MMD2, TTC3, SAXO4, TMA16, PIGZ, C8orf33, EXOC4, PRMT9, RNF208, DOCK8, TNFSF14, GCGR,
CIBAR1, TSSK3, TRAF2, RPL7A, FANCE, FAABTP, CHPF2, NOL3, MPST, TCHP, ECSIT, CD79B, KCNC4, ATP9A, USP14, SETBP1, PRRX1, GPR108, RGSL1, LIMS1, PFN3, GARS1, SPATA21, TEX264, HCFC1R1,
CD34, CBX3, TNRC6A, PRXL2B, KMT5A, CYP7A1, NUP160, NGDN, COL7A1, RGS6, TMEM147, CNIH1, NEUROG1, UIMC1, MYB, TRIP4, TOMM20, FZR1, C10orf62, ARFGEF1, IL16, DHRS11, HSPB7, OLA1, ACER2,
LAMTOR1, UTP14A, GPHA2, SMS, G0S2, KLB, ASPG, CYCS, MED18, DIPK1A, SFR1, LMO4, MOSPD1, ZNF384, WNT10B, SRR, CPEB1, JUND, TALDO1, RNF223, TAMM41, BSG, GPR183, NUDT4, STAT2,
KDM2B, DNAI7, HTRA3, FLT4, MVB12A, ZNF764, CSRP2, TRARG1, ACTR1A, A4GNT, GLUD1, NRG4, MSTO1, NLRC3, PFKFB3, PTPRR, ZZZ3, STYXL1, SLC19A3, PPIB, RAD21, MFSD1, ZNF580, RDH16, SNURF,
TRAF1, PJVK, CASS4, GTF2F2, EIF3B, TMEM267, ELMOD2, CCDC34, GIP, AGTR1, CC2D1B, VDAC3, ZC3HAV1L, LOC728763, LCOR, AFF4, ADH7, RIN2, ZNF711, YIF1B, SPP1, ADH5, MZT2A, TASP1, INAVA,
EVA1A, TUBAL3, NUAK1, GNAT1, LCP1, GLIS2, FSCN3, SLURP1, UBA1, PROKR2, ADAM19, LRRFIP1, FRMD5, WDR81, RALB, NXNL2, UFC1, MAP3K14, S100A13, TGM1, HORMAD2, RPL37, WNT1, OSTC, HADHA,
C5orf47, ACADS, ATP4A, ATP6V0A1, ANKRD29, CHRM2, TRIM47, SPTLC2, SERPINA3, MRS2, CSNK1D, MPND, APLP1, CD53, CMAS, SLC4A8, PLA2G4D, GFI1B, GTF2B, MRPL51, NTF4, TSC22D4, MSMO1, ESS2, ADORA1,
EXOSC1, SLC30A9, DDIT4L, OR51I1, LUC7L, NUFIP2, DMRTA1, ANGEL2, TAS1R3, KCNH2, ATP6V1E1, OR13A1

Low expression (603):
EPOR, HIF3A, TMEM237, LTBP1, PDX1, ACOX1, AKR1C4, ZCWPW1, CCNYL1, SLCO6A1, KCNK15, SNX15, KRTAP13-2, MRGPRX4, ADAMTS9, LCN10, SPHK2, YJU2, HEPHL1, FCSK, ZDHHC23, TAB2, NR2F1, CCDC117, ANAPC16,
REM1, COMMD3-BMI1, ANO1, SMOX, OXGR1, CCBE1, UBXN10, MICOS10, PDE5A, SLCO2A1, SLC15A3, EIF3L, SMARCC2, KRT24, FBXO4, TEX38, DPEP2, SAR1A, HDAC4, SERGEF, APPL2, RTL6, XYLT2, LY6G6C, ILK,
SACK1C, BTBD7, PSMG3, ZNF496, ZEB2, SLC39A1, ADCY6, CASP7, TSKU, NUP153, RGMA, OVCA2, GOLGA2, CYP4F12, GPAT2, VPS37D, VRK1, IFITM5, SEMA4C, YTHDF3, DNMBP, TRIL, PKNOX2, LRWD1, SLC12A7,
LURAP1, SS18, CLEC4M, UCMA, RNF212, IFT38, OR9A2, CDC6, UGT2A2, RHOBTB2, LRCH2, GRM6, ZNF717, CSF2RA, SH3KBP1, ITCH, ABRAXAS1, CYYR1, TUBGCP5, PTGER3, SPMAP1, ADAMTS10, HENMT1, DDX31, PLK5,
ARMC10, C1QC, EEF1G, SRSF10, FSHR, PIWIL4, GALNT15, PNISR, C6orf120, HOATZ, SH2D7, SAMD11, CCNG1, UGT2B17, SPMAP2L, AS3MT, TROAP, C1orf54, JPH2, USP2, BHLHE40, AGMO, WNK2, FLVCR1, SNAI3,
SELENOW, RFLNB, PTAR1, BANF2, TMEM212, MAD2L2, LIX1, IYD, ANKK1, MDM4, SELENOV, IDE, DNAL4, UCHL5, CXCL14, RAB33A, ADNP2, XRRA1, GRK3, SPATA2, LRRC59, MPV17, YEATS4, CYP11A1, TMEM168,
GTPBP10, TAF6, WLS, COCH, SPG21, ADGRD1, WDR43, CUL2, RETREG2, ADAM29, NUDT16L1, CNPY4, PCDHGC3, NLRP2, OTUD6A, MTARC2, DNTT, EPS8L2, PCK1, PRPF38B, CCDC154, PLTP, CPXM2, C6orf62, SNX33,
ZBTB11, CCNY, SLC9A5, TRIP11, TRAM1, PLAGL1, FAP, ZC3H10, STXBP4, OR4B1, COQ8A, HOXA7, TEDC2, CPSF7, FOXF2, CLMN, KAT2A, RHBDL1, AGBL5, KIAA0825, SOX2, MYADML2, ZNF280B, MMP20, YPEL2,
MMP12, BMP2, MRPL17, PNPLA1, KHSRP, VOPP1, MTRF1L, ARL6IP5, FADS2, FKRP, PARP8, VPS52, PTPN4, GALC, VPS13B, SAYSD1, PPP1R3D, COL8A1, SNRNP35, DOT1L, SLC23A1, EYA2, LAG3, UAP1L1, ZKSCAN2,
CTDSPL, SLC5A9, GRIP1, KRT40, PRSS57, BARX2, LOC102288414, IGFBP4, ALX1, CES4A, KCNF1, CSTF3, XCL1, FAM234B, RNF6, ZNF664, ERG, ABI1, OR2V2, CHRAC1, TAFA2, CENPP, NYAP2, MAMDC2, NR2C2,
MFSD11, DKK1, KDM4B, NOB1, DYNLRB2, RING1, CHRM5, PPRC1, FXR2, HSPA2, EXT2, SUPT5H, C9orf152, ZC3H11A, KLF5, PRR14, SH3RF3, CYLD, SUN1, PSAP, NHLH2, VCF1, RINT1, LAMB1, DXO,
KLHL22, SETX, UQCC6, SEMA3G, RSBN1, HNRNPC, RSPH14, RPP25, MISO1, NSF, NCOA3, CNOT10, C9orf43, MFSD12, TRIO, SNAI1, TBC1D20, PTPN2, GARIN1B, TMED10, TMEM68, PIK3R5, CUL1, PTPRN2, FERRY3,
DNM1, LARGE2, GAS2L1, SCP2D1, PTHLH, TOX4, PPP1R15B, FXYD1, SLC16A11, CCN5, CD300A, ECRG4, LSR, CHRNA9, MPP2, SNX9, KYNU, QSOX2, MAP3K19, CCNT1, ZNF668, SLC6A20, NCOR1, TRAF4, MYOM3,
ARFGAP2, CCDC28A, IGF2R, STK38, PATZ1, MICAL2, CLP1, RASD2, CAND2, ADAMTSL1, DRAP1, YWHAE, IL17RE, CNGA2, PPP3CB, CTDSP2, ADAM12, MAGT1, VHL, RGL3, PPFIBP1, ARHGEF39, C12orf57, ARL3, DNAJC4,
HIPK2, SUCLG2, OR4D6, H2BC18, SLC1A3, SLC28A1, CPNE5, DCTPP1, SSR4, UTP15, CLCN1, DRP2, TNRC6B, NFKBIL1, C1QA, PUM2, TPRKB, PCMTD2, MTMR4, ARHGAP42, TFAP2D, RRP15, HSPA4, TRPV4, AFG3L2,
MAGEE2, EVC, WFIKKN2, GAS2L3, DDX18, ERO1A, TEX44, CCN1, SMAD2, APH1B, ERGIC1, TADA3, ZNF641, FAM174A, BAIAP2, ZNF346, PSMB10, CCL20, ACVR2A, SIRT4, RER1, GPR132, SECISBP2L, LACC1, VAX1,
SMAGP, TGS1, SETDB1, LIMS2, PISD, FCER1G, TSPYL1, IL5, CYP46A1, SSNA1, VWA3A, CYSRT1, SSH1, PIP5K1A, CBY1, NEIL3, FBXL5, PHF13, STAP2, PRND, MAST4, ZFP36L1, GPR21, OSBPL3, GPR146,
RAB28, ADAM21, NOAZFP, ALG8, SELL, SNX24, C5orf46, NOCT, OXCT1, STXBP3, POP4, GDF10, ZNF142, AP1G1, ASPH, INTS14, BARHL2, PPP1R11, MFRP, TSSC4, BCL9, ZNF644, MTHFS, GPX8, CCDC138,
B3GALT2, GNA12, RLN1, CRIM1, CHAF1A, PARD6B, SRFBP1, HYOU1, LRP4, ITPA, WHR1, ITM2B, FAM20A, ACSBG1, HACL2, TRPC7, EDNRB, PSMA1, TIAM1, RNASE12, RNF114, CNOT9, AMELY, PAPOLG, OCIAD2,
CA5A, DEUP1, JADE2, CYP4A22, SPAG8, SYNPO2L, ECHDC1, ID3, PABPC4L, STUM, PLPPR1, LMBRD1, GRN, TMEM236, KIF4A, STX5, RAB6A, RNF24, RAP2A, CTSF, GLI3, DARS2, ARHGAP19, SLC1A2, TRMT2A,
CNTROB, IRX1, SBDS, FUCA1, NSMCE4A, SLC6A19, CATSPERD, ZNF827, MAST3, EFCAB5, MDH1, TMEM64, SLTM, SEC63, PDE4DIP, NUCKS1, NDFIP1, RICTOR, CTNNB1, SHANK2, DGKA, TWIST2, AGL, TAX1BP3, PALM3,
UTP11, RGR, CALB1, SLC6A1, SYNE2, PPP2R2C, NR2F2, TMEM222, SAXO5, SLC25A18, OAF, PCDHGA7, DNER, FRMPD2, RARS2, PHPT1, FNDC8, SRSF6, FGD4, H2AJ, TGFB1, RB1, MAN1A2, RAD9B, WNT16,
SLC13A5, KIF23, AMMECR1L, TECRL, KBTBD2, MYO9B, NEURL3, EIF5A, HNRNPK, THRAP3, MBD6, VPS26B, PSME3IP1, VPS33A, CFB, PEX11A, CSRNP3, TFAM, TRPS1, AKT2, SUSD6, TTYH1, BBS9, TRIM8, PRDM14,
GSTK1, KLRG1, IQGAP2, MPV17L2, MLLT1, EPB41L2, FMNL3, KRI1, AQP2, APIP, LARS1, SMIM23, TMEM245, CERS2, ATPSCKMT, EPHX4, PTGIS, RELL1, C7, TSPAN15, PWWP2A, CEBPD, CTSA, ZFPM2, SLC25A19,
PRRC1, ARFGAP3, PDCD1
